microRNA set: MAP2K4
Species: Homo sapiens
Database: miEAA, miRTarBase mature

microRNAs (58):
hsa-miR-548aq-5p hsa-miR-188-5p hsa-miR-92a-3p hsa-miR-548a-5p hsa-miR-548y hsa-miR-548ab hsa-miR-4534 hsa-miR-548j-5p hsa-miR-145-5p hsa-miR-4691-5p hsa-miR-548b-5p hsa-miR-6818-3p hsa-miR-4433a-3p hsa-miR-548d-5p hsa-miR-548ae-5p hsa-miR-3134 hsa-miR-548i hsa-miR-15b-5p hsa-miR-548ay-5p hsa-miR-4325 hsa-miR-3614-5p hsa-miR-6792-3p hsa-miR-7703 hsa-miR-542-3p hsa-miR-548ap-5p
hsa-miR-548bb-5p hsa-miR-548ad-5p hsa-miR-6749-3p hsa-miR-548ar-5p hsa-miR-5193 hsa-miR-10a-3p hsa-miR-3121-5p hsa-miR-8082 hsa-let-7f-2-3p hsa-miR-32-5p hsa-miR-27a-3p hsa-miR-367-3p hsa-miR-363-3p hsa-miR-559 hsa-miR-375-3p hsa-miR-548w hsa-miR-7855-5p hsa-miR-660-3p hsa-miR-548as-5p hsa-miR-548h-5p hsa-miR-3688-3p hsa-miR-25-3p hsa-miR-4261 hsa-miR-548am-5p hsa-miR-548ak
hsa-miR-548c-5p hsa-miR-1185-1-3p hsa-miR-92b-3p hsa-miR-548au-5p hsa-miR-26b-5p hsa-miR-1185-2-3p hsa-miR-548o-5p hsa-miR-3185
